Persistent Hyperplastic Primary Vitreous, Autosomal Recessive
Homo sapiens, Rat Genome Database disease ontology annotations

Identifier: DOID:9005204
Synonyms: ATOH7-RELATED CONDITION; congenital detachment of retina; NCRNA; nonsyndromic congenital retinal nonattachment; persistent fetal vasculature; PHPVAR
Parent terms: is a persistent hyperplastic primary vitreous; is a retinal detachment; is a Hereditary Eye Diseases
Evidence codes: EXP inferred from experiment; IAGP association of genotype and phenotype

Genes annotated directly (2):
- ATOH7 (atonal bHLH transcription factor 7): EXP from CTD; IAGP from ClinVar; IAGP from OMIM; 3 more
- TSPAN12 (tetraspanin 12): IAGP from ClinVar PMID:25250762
